transcription regulator inhibitor activity
Rattus norvegicus, Gene Ontology annotations

A molecular function regulator that inhibits the activity of a transcription regulator via direct binding and/or post-translational modification.

Identifier: GO:0140416
Parent terms: is a molecular function inhibitor activity
Aspect: molecular function
Evidence codes: IBA biological aspect of ancestor; IEA electronic annotation; ISO sequence orthology; ISS sequence or structural similarity

Genes annotated directly (6):
- Hexim1 (HEXIM P-TEFb complex subunit 1): enables, ISS; ISO
- Pias2 (protein inhibitor of activated STAT, 2): enables, IBA
- Pias3 (protein inhibitor of activated STAT, 3): enables, IBA
- Pias4 (protein inhibitor of activated STAT, 4): enables, IBA
- Smad7 (SMAD family member 7): enables, IBA; ISO
- Tsc22d3 (TSC22 domain family, member 3): enables, IBA; ISO

Genes annotated directly: enables, IBA; IEA; ISO (4):
- Snip1 (Smad nuclear interacting protein 1)
- Smad6 (SMAD family member 6)
- Pias1 (protein inhibitor of activated STAT, 1)
- Nfkbil1 (NFKB inhibitor like 1)

Genes annotated directly: enables, IEA; ISO (9):
Pkd1 Ctnnbip1 Elk1 Nr0b2 Zfp451 Trib1 Sin3a Dnajb1 Hes6

Genes annotated directly: enables, ISO (29):
- Trappc2 (trafficking protein particle complex subunit 2)
- Hspa1b (heat shock protein family A (Hsp70) member 1B)
- Uaca (uveal autoantigen with coiled-coil domains and ankyrin repeats)
- Id4 (inhibitor of DNA binding 4)
- Lyar (Ly1 antibody reactive)
- Nfib (nuclear factor I/B)
- Sirt1 (sirtuin 1)
- Nkx3-1 (NK3 homeobox 1)
- Lef1 (lymphoid enhancer binding factor 1)
- Wwp2 (WW domain containing E3 ubiquitin protein ligase 2)
- Id2 (inhibitor of DNA binding 2)
- Sri (sorcin)
- Tcf23 (transcription factor 23)
- Hspa1a (heat shock protein family A (Hsp70) member 1A)
- Per2 (period circadian regulator 2)
- Ddit3 (DNA-damage inducible transcript 3)
- Pura (purine rich element binding protein A)
- Ncoa2 (nuclear receptor coactivator 2)
- Keap1 (Kelch-like ECH-associated protein 1)
- Nfkbia (NFKB inhibitor alpha)
- Tfap2a (transcription factor AP-2 alpha)
- Pasd1 (PAS domain containing repressor 1)
- Dact1 (dishevelled-binding antagonist of beta-catenin 1)
- Taf3 (TATA-box binding protein associated factor 3)
- Daxx (death-domain associated protein)
- Id3 (inhibitor of DNA binding 3)
- Anxa4 (annexin A4)
- Id1 (inhibitor of DNA binding 1)
- Taf1 (TATA-box binding protein associated factor 1)
